# endoribonuclease activity, cleaving siRNA-paired mRNA

Organism: Schizosaccharomyces pombe
Source: Gene Ontology annotations
Aspect: molecular function
Evidence codes: IDA direct assay

Catalysis of the endonucleolytic cleavage of the mRNA in a double-stranded RNA molecule formed by the base pairing of an mRNA with an siRNA, yielding 5'-phosphomonoesters.

Genes annotated directly (1):
- ago1 (argonaute): enables, IDA (part of siRNA-mediated heterochromatin formation) PMID:16931764; IDA (part of siRNA processing) PMID:17310250

Identifier: GO:0070551
Parent terms: is a RNA endonuclease activity producing 5'-phosphomonoesters, hydrolytic mechanism
